Mesenchymal stem cell, Brain
Mus musculus, CellMarker 2.0

Cell Ontology: CL:0000134
Papers: Identification of Immune-Related lncRNA Prognostic Signature and Molecular Subtypes for Glioblastoma. Frontiers in immunology 2021 (PMID 34899682)
Tissue: Brain
Condition: normal

Marker genes (4):
- Krt8 (keratin 8): experiment (PMID 34899682)
- Ngfr (nerve growth factor receptor (TNFR superfamily, member 16)): experiment (PMID 34899682)
- Pttg1 (pituitary tumor-transforming gene 1): experiment (PMID 34899682)
- Tcea3 (transcription elongation factor A (SII), 3): experiment (PMID 34899682)
